trachoma
Rattus norvegicus, Rat Genome Database disease ontology annotations

A commensal bacterial infectious disease that results in infection located in eye, has material basis in Chlamydia trachomatis (A, B, Ba and C serovars), which is transmitted by contact with eye discharge from the infected person and transmitted by congenital method. The infection causes eyelid to turn inward which makes eyelashes to scratch the cornea.

Identifier: DOID:11265
Synonyms: active stage trachoma; Egyptian ophthalmia; trachoma dubium; trachomas
Parent terms: is a commensal bacterial infectious disease; is a corneal disease; is a chlamydia; is a bacterial conjunctivitis
Child terms with annotated genes: Trachomatous Trichiasis (1)
Evidence codes: ISO sequence orthology

Genes annotated directly (4):
- Il10 (interleukin 10): ISO PMID:11023480; ISO PMID:18628987 | severity, ISO PMID:15789056; ISO PMID:17947295
- Il17a (interleukin 17A): ISO PMID:21911461
- RT1-CE13 (RT1 class I, locus CE13): ISO PMID:18824733
- Tnf (tumor necrosis factor): ISO PMID:17330135

Shown not to apply (1):
- Il10 : no association, ISO PMID:11023480

Further genes annotated to more specific terms (1):
Col1a1
